Organism: Mus musculus
Source: TransmiR v3, literature

Activated microRNAs (1):
- mmu-mir-124-1: feedback loop; PMID 24619648

Transcription factor: Mecp2 (methyl CpG binding protein 2)
